Set: Cataract
Species: Homo sapiens
Database: Harmonizome dataset DisGeNET Gene-Phenotype Associations
Description: Partial or complete opacity of the crystalline lens of one or both eyes that decreases visual acuity and eventually results in blindness. Some cataracts appear in infancy or in childhood, but most develop in older individuals. (Sternberg Diagnostic Surgical Pathology, 3rd ed.). Partial or complete opacity of the crystalline lens of one or both eyes that decreases visual acuity and eventually results in blindness. Some cataracts appear in infancy or in childhood, but most develop in older individuals. (Sternberg Diagnostic Surgical Pathology, 3rd ed.)|Partial or complete opacity on or in the lens or capsule of one or both eyes, impairing vision or causing blindness. The many kinds of cataract are classified by their morphology (size, shape, location) or etiology (cause and time of occurrence). (Dorland, 27th ed) (Experimental Factor Ontology, EFO_0001059)
Link: https://www.disgenet.org/browser/0/1/0/C1832175
Set type: phenotype
Association: gene-phenotype associations curated from genetic association studies
Measurement: genetic association by data aggregation from genome-wide association and other genetic association studies

Genes (8):
- MMAB (metabolism of cobalamin associated B)
- CRYGD (crystallin gamma D)
- KCNAB1 (potassium voltage-gated channel subfamily A regulatory beta subunit 1)
- EGLN3 (egl-9 family hypoxia inducible factor 3)
- PITX3 (paired like homeodomain 3)
- FYCO1 (FYVE and coiled-coil domain autophagy adaptor 1)
- FOCAD (focadhesin)
- CPLX2 (complexin 2)
